Organism: Bos taurus
Source: Gene Ontology annotations
Aspect: biological process
Evidence codes: IBA biological aspect of ancestor; IEA electronic annotation; ISS sequence or structural similarity

Genes annotated directly (6):
- AKT1 (AKT serine/threonine kinase 1): involved in, IEA; ISS
- GAREM1 (GRB2 associated regulator of MAPK1 subtype 1): involved in, IBA; IEA
- MED1 (mediator complex subunit 1): involved in, ISS; IEA
- PDE8A (phosphodiesterase 8A): involved in, IBA; IEA
- PLCG1 (phospholipase C gamma 1): involved in, IEA; ISS
- ZFP36 (ZFP36 ring finger protein): involved in, IEA; ISS

Genes annotated directly: involved in, IEA (13):
BLOC1S6, DUSP3, ERBB2, FOXC1, INPP5K, IQGAP1, KNSTRN, MARS1, PDPK1, PTPN12, SNAI2, SYAP1, ZFP36L2

Genes annotated directly: involved in, ISS (4):
- EEF1A1 (eukaryotic translation elongation factor 1 alpha 1)
- STAT5B (signal transducer and activator of transcription 5B)
- VIL1 (villin 1)
- ZPR1 (ZPR1 zinc finger)

GO term: cellular response to epidermal growth factor stimulus
Any process that results in a change in state or activity of a cell (in terms of movement, secretion, enzyme production, gene expression, etc.) as a result of an epidermal growth factor stimulus.
Identifier: GO:0071364
Synonyms: cellular response to EGF stimulus
Parent terms: is a response to epidermal growth factor; is a cellular response to growth factor stimulus
